Organism: Gallus gallus
Source: Gene Ontology annotations
Aspect: biological process
Evidence codes: IBA biological aspect of ancestor

Genes annotated directly (2):
- ANKRD52 (ankyrin repeat domain 52): involved in, IBA
- INVS (inversin): involved in, IBA

GO term: protein localization to ciliary inversin compartment
A process in which a protein is transported to, or maintained in, a location within a ciliary inversin compartment.
Identifier: GO:1904108
Synonyms: protein localisation in ciliary inversin compartment; protein localisation to ciliary inversin compartment; protein localization in ciliary inversin compartment
Parent terms: is a protein localization to cilium
